Organism: Mus musculus
Source: Gene Ontology annotations
Aspect: biological process
Evidence codes: IEA electronic annotation; IMP mutant phenotype; ISO sequence orthology; ISS sequence or structural similarity

Genes annotated directly (4):
- Ece2 (endothelin converting enzyme 2): involved in, IMP PMID:10811845
- Tgfb2 (transforming growth factor, beta 2): involved in, ISS; IEA; ISO
- Eomes (eomesodermin): acts upstream of or within, IMP PMID:21822279
- Eef1ece2 (Eef1akmt4-endothelin converting enzyme 2 readthrough): involved in, ISS

Further genes annotated to more specific terms (10):
T, Srf, Grem1, Isl1, Rbpj, Notch1, Myocd, Nrg1, Rest, Tbx2

GO term: cardioblast differentiation
The process in which a relatively unspecialized mesodermal cell acquires the specialized structural and/or functional features of a cardioblast. A cardioblast is a cardiac precursor cell. It is a cell that has been committed to a cardiac fate, but will undergo more cell division rather than terminally differentiating.
Identifier: GO:0010002
Synonyms: cardiac precursor cell differentiation; cardioblast cell differentiation
Parent terms: is a cardiocyte differentiation; is a stem cell differentiation
Child terms with annotated genes: cardiac muscle cell myoblast differentiation (10)
